# GDP-mannose hydrolase activity

Organism: Mus musculus
Source: Gene Ontology annotations
Aspect: molecular function
Evidence codes: IBA biological aspect of ancestor

Catalysis of the reaction: GDP-mannose + H2O = GMP + mannose-1-phosphate.

Genes annotated directly (1):
- Nudt22 (nudix hydrolase 22): enables, IBA

Identifier: GO:0052751
Parent terms: is a pyrophosphatase activity
